r1 part of superior vestibular nucleus
Mus musculus (genes given as human orthologs), Harmonizome dataset Allen Brain Atlas Adult Mouse Brain Tissue Gene Expression Profiles

Set type: tissue
Association: gene-tissue associations by differential expression of gene across tissues
Measurement: gene expression by in situ hybridization

High expression (342):
PTH, CD2AP, PRMT9, TCHP, CCDC14, TRIM14, ADAM30, RBAK, HCCS, GMPPB, MAOA, MRPL34, WDFY2, CABLES2, GTF2B, METTL16, FITM2, LONP1, S100A13, TMEM151B, ST8SIA1, GPX4, PIDD1, SLC36A1, SLC10A6,
KANSL3, ELP5, KLHL9, ITGB1BP2, HADHB, RBM3, CBFB, HNRNPH2, ZDHHC3, SLC31A1, PLAA, DPYSL3, TIMM10, AK8, SIRT2, SERF2, KCTD8, ITSN1, TRADD, CWF19L2, EXOC2, ESRRG, CHPF2, SLC6A2, AP5Z1,
EIF2S3, RRAGB, APOL2, EMX2, WDR59, ELOVL5, CHCHD7, GNA14, VEGFC, CIAPIN1, ZCCHC2, SMAD7, MYO6, CKLF, RNF34, TSPAN12, HSD17B12, ZNF449, CYGB, ZFP62, NOG, HCFC1R1, DIP2A, SALL4, LRIF1,
RFTN2, PCOLCE2, TIMM8A, AHCYL2, MRPL16, ZNF597, FUT9, PKD2, APOBEC2, SAT1, ATP5PO, PPP3CC, RNF19A, INKA1, CCDC126, NR0B2, MTA3, DNAJC12, MYOM2, PPA1, NDRG1, LRRC10B, TMEM135, IKBIP, HIF1AN,
RMP64, NDUFB6, LOC101928991, JMJD6, ACSS2, INHBA, RCBTB1, WLS, PREB, CENATAC, ESRRB, SAP30L, ATP11A, ACTA1, KLK10, DGLUCY, SESN2, HMGXB4, NOP10, HIGD1B, SPIRE2, DCAF15, ACP1, SLC39A7, CPEB3,
RAP1GAP2, NDUFC1, IL6ST, HIBCH, LYPD4, KRTDAP, CCSER2, SYT3, SELENOP, ANO10, ATOSB, LARP4, TENT4A, AP4B1, FGF18, S100A1, STK24, OVCH2, UFM1, NECTIN4, NUP37, HAS1, SCAMP5, LRRC59, TAF6L,
ATP5MG, POM121L2, EEA1, IFT88, TSLIG3B, ACADSB, CHGB, COPG1, ATP1A4, EGFLAM, TBC1D9, MECR, SLC25A27, NOM1, FBXO40, STK40, SLC71A1, ALKBH6, HOXA5, ORAI3, RPS18, SIAE, NFAT5, SOSTDC1, MUC5B,
GPR68, DDX49, WDR75, STARD9, CGRRF1, FTO, IRS2, TDP2, COX17, MOBP, MARK1, PITRM1, CLIC3, CLTB, ALKBH5, SMAD6, CAD, MYO1D, SMC1A, RND3, PEAR1, F5, RPGRIP1L, AHCYL1, OIT3,
NARS1, ARL1, NECAP1, VAX2, B3GNT7, OGDH, LAMTOR4, LRFN4, LIPF, PPP2R2D, ING3, CFAP263, PHPT1, NAP1L4, MAGEA10, AP5S1, MUCL3, PARPBP, LGALS2, TXN, ZNF274, FRAT2, SCGB3A1, MPC2, WDTC1,
FABP2, TSC1, AP4E1, GIP, FAM78A, XAF1, GOLIM4, IPO8, PABPC1L, OGDHL, NFASC, LRRC1, TMEM106A, DBH, SLC37A4, ABHD3, MRS2, C8G, PACS2, FKBP8, SOWAHB, C8orf82, DDX51, NDUFA3, RRN3,
TTC23, TDRP, ZNF212, PLP1, NIPBL, HADHA, NAT9, SYNC, NOP14, SKA2, FOXP3, RHBDD3, GBGT1, ADGRA3, DNAJC13, CDX4, COQ10A, FEZ2, ITGB4, SMIM14, ZIK1, NDUFB3, HSPBAP1, ZFP30, GIMAP1-GIMAP5,
TPT1, ATAD2B, DELE1, SMAD9, GGPS1, APOE, TRABD, GFER, C9orf72, C6orf47, RABEP1, KIAA1614, BSG, PCID2, PLA2G12A, EXOC3L1, KIF2B, KCNG4, OSTN, ACAT2, TAF1C, NMNAT1, ZMAT1, CCT8L2, MARVELD3,
LRRC3C, CCND3, RAD23A, CSTF1, CFL2, CROT, RPA2, APEX1, COPRS, ZNF367, ARMCX2, MEN1, MT-ND3, PTAFR, DOK7, LMTK1, SLC30A9, PABIR1, ODF1, INTS2, RASSF4, NGDN, SCO1, MUS81, POLR1E,
PCYOX1L, C6orf120, ANXA5, PCYT1A, SLC16A1, MNX1, KCNJ10, TTC16, EFCAB14, CACYBP, PKLR, SOCS4, ELOVL7, POLH, OSBPL7, ZNF444, ZBBX

Low expression (285):
TRPV1, NT5E, CWC15, CALHM5, ACVR2B, MOS, NME3, PTPRT, OCIAD2, SSPN, TNFAIP2, HPX, PLAC1, BPIFB4, ADAM20, RAG1, KEL, GFPT2, CLSPN, ADCY6, SFRP4, GNG12, KCNA5, IFIT1B, RNF121,
NXPH2, GASK1B, LHFPL2, TGFB1I1, LRRC45, SRSF11, MYOCD, THAP2, NLRP2, CCND1, CD163, CLDN6, VIP, TNFSF13, EIF4ENIF1, MSR1, P2RY12, APOA5, C1S, POU4F3, PELI1, PPEF2, A4GALT, RXFP3, IL34,
MTBP, ERCC8, CLDN7, COL25A1, SLC35A1, CCN4, PCDHA5, CD180, UBE2G2, JAM2, PYGM, RLBP1, LTF, SURF6, SETD2, SNAI3, CRIP1, SAA2-SAA4, FBXL7, OR10J5, SGIP1, POLD1, LRTM1, PTPN7, PTX3,
MFSD2A, CCR6, SLTM, DERA, ABCB7, LMO1, SLPI, GNAT2, ZNF267, FBLIM1, CDRT4, DYNC2H1, ANXA13, ANO2, NPY, SLC7A7, SPATA24, CD19, RNASE2, RNF186, UTP15, TRPM1, CDK1, PRDM6, GNB1L,
RNF111, GGT1, SLC44A3, RFX1, FBXL6, FHL5, PRKAR2B, TNFRSF19, MCM3, MED7, ITGA11, NAB2, CWH43, PARD6B, ERP27, ADAM10, FGF4, MPZL2, VPS11, PRRC2B, CD320, ANKRD39, NPY1R, CNGA4, LYPD6,
NAA16, ANKRD17, XRCC4, ZNF488, RFC4, MYBPH, NR5A1, XRCC2, UCP1, CHRNA5, VKORC1, MBL2, BSPRY, EXOSC2, ZNF384, CYP21A2, BTG3, CHAC1, GSTO2, WBP2NL, CD3D, CLRN3, MIXL1, LIPK, LRRC25,
GPER1, SRMS, METTL21C, PTH2R, CD80, PBK, NNMT, CSF3R, FABP4, PDE4B, BNC1, SH3RF3, SEMA4D, MYO3B, ZNF579, NOS3, BPIFB3, BCL11A, SMTN, CHRM4, BDNF, UQCRQ, OR13J1, GAP43, HTR1A,
ETS2, SPAG5, PCDH18, PCDHGA11, NTF3, COMMD3-BMI1, BET1, KREMEN1, KCNJ2, RAMP1, NPFF, CDH11, CXCL13, CNTN4, PKN2, IL6, RAMP2, CRYL1, ARF3, GABRA4, MANSC4, OR8H1, TENM4, MIMS2, PCDHA10,
ASB15, ESPL1, TWF2, CXCL2, KAT7, RNF167, NCOR1, IGDCC3, MIOS, ASXL3, CNN1, FZD2, C1D, SECTM1, CA3, HNF1A, MANSC1, SLC66A1, PPP1R3B, CIAO3, NCK2, BMP4, CCDC15, RNF2, FRAS1,
VDR, C3AR1, RFX3, RSPO2, FOXA1, CCNB2, BCL11B, PCDHA11, TLR9, POGLUT2, PRPF3, TMC1, TSGA13, CBY1, CCNJ, FXYD5, ARHGAP19, PARP9, LDB2, ZNF667, ARL6, TRAK2, PLEKHM3, LYZL4, CCSAP,
NADSYN1, PDE3B, UGT3A1, EFTUD2, POLQ, TMEM144, UBQLN2, FCER2, IL17B, KCNJ6, CNTNAP3, RDH10, UBE2K, NR4A1, MTHFR, RNF183, KCNK2, CD300C, CCN3, PNRC2, BOLL, OR2T1, EFNA2, TMEM119, CRABP1,
ARHGEF7, OBP2B, MB, CD300LD, FMO1, TFAP2D, CCL28, GJB2, FOXL1, PRG2
